Organism: Homo sapiens
Source: DSigDB
Evidence: text mining of abstracts

Genes named with it (1):
- CDT1 (chromatin licensing and DNA replication factor 1): PMID 23717975, 22512037, 23402975, 23402975, 21361037

Compound: PHENOL RED
